decreased cell population proliferation in marginal zone
Xenopus laevis, Xenbase phenotype annotations

A decreased occurrence of cell population proliferation in marginal zone.

Identifier: XPO:0138221

Genes whose perturbation gives this phenotype (2):
- pou5f3.2.L (POU class 5 homeobox 3, gene 2 L homeolog): morpholino injection PMID:26660397
- pou5f3.2.S (POU class 5 homeobox 3, gene 2 S homeolog): morpholino injection PMID:26660397
